# ATOH8 (atonal bHLH transcription factor 8)

Organism: Homo sapiens
Source: TransmiR v3, ChIP-seq

Level 1: binding at a predicted promoter (2):
hsa-mir-12136, hsa-mir-7-3
